P-type manganese transporter activity
Drosophila melanogaster, Gene Ontology annotations

Enables the transfer of a solute or solutes from one side of a membrane to the other according to the reaction: ATP + H2O + Mn2+(in) = ADP + H+ + Mn2+(out) + phosphate.

Identifier: GO:0140613
Parent terms: is a manganese ion transmembrane transporter activity; is a P-type ion transporter activity; is a ATPase-coupled monoatomic cation transmembrane transporter activity
Aspect: molecular function
Evidence codes: IEA electronic annotation; ISS sequence or structural similarity

Genes annotated directly (1):
- SPoCk (Secretory Pathway Calcium atpase): enables, IEA; ISS PMID:16609144
